Organism: Danio rerio
Source: Gene Ontology annotations
Aspect: molecular function
Evidence codes: IBA biological aspect of ancestor; IEA electronic annotation

Genes annotated directly (1):
- gmds: enables, IEA; IBA

GO term: GDP-mannose 4,6-dehydratase activity
Catalysis of the reaction: GDP-alpha-D-mannose = GDP-4-dehydro-6-deoxy-alpha-D-mannose + H2O.
Identifier: GO:0008446
Parent terms: is a hydro-lyase activity
